# IRF1 (interferon regulatory factor 1)

Organism: Homo sapiens
Source: ChEA3 tissue library, urinary
Content: genes co-expressed with the factor in samples of this tissue

Co-expressed genes (300):
ACAP1, JAK3, PLK3, FKBP11, MYO1F, S1PR2, PTPN7, MSANTD1, LRRC25, GBP4, CXCR5, IGSF6, CYTH4, HYPK, MYO1G, MS4A2, CRTAM, SOCS3, SPN, CCL5, JUNB, IKZF3, ISG20, SPIB, ZBP1,
N4BP2L1, WAS, CD22, CD37, MEI1, TLR7, CGAS, SERTAD1, SCML4, BTBD7P1, MRNIP, TNFRSF17, LAIR1, VAV1, CCDC88B, LAX1, SLC15A3, SP140L, MS4A7, NLRC3, SHC1P2, CTSW, ARHGAP30, FLT3LG, KLRK1,
CASP8, NFKBID, TMC8, BTBD19, U2AF1L4, SLA2, CD3G, BTN3A2, RPL21P122, UNGP1, KLF2, PTAFR, ZNF683, ARID5A, MIDEAS, RAB4B, RAB27A, APOL6, IL12RB1, RCSD1, NIBAN3, PLA2G2D, LRCH3, TRMT10B, ARL11,
ITK, CSRNP1, GIMAP2, CD8A, BTN3A1, APOBEC3D, LY9, KLHL6, ZFP36, PIM1, SNX20, RNF115, VPS37B, TPSB2, TAGAP, PAG1, PYHIN1, RNF125, SH2D1A, ARHGAP9, NFAM1, SIDT2, GTF2IRD2, RUNX3, CSF3R,
PLEK, CYP27C1, CARINH, CD4, RP11-2I17.1, CSF2RA, DERL3, INPP5B, CLEC4A, GPR82, PCSK7, P2RX7, RGS1, SNX29P2, PCDHGA8, SEMA4C, CD226, CTC-543D15.1, MAP4K1, RP11-44M6.3, RPS23P8, FYB1, GMFG, CTD-2521M24.4, TIGIT,
CD247, CXCR3, CD3D, CBFA2T2, GZMM, TMEM138, ST8SIA4, CIITA, C3orf62, CD79A, RHOH, ZC3H12D, CPNE5, ANKRD44, GPSM3, CLK3, NCR1, MYCBPAP, NEK5, RSBN1L, LTB, RILPL1, CCL4, SOCS1, CCL4L2,
FEM1A, SLC25A45, PRAM1, PSTPIP1, LAT2, NKG7, MNT, HNRNPA1P54, PTPRCAP, FBLN7, GBP5, APOBEC3G, GZMA, HCST, CCL8, CD3E, SLC11A1, CYP1A2, IKZF4, WIPF2, BCL11B, SAG, RABL2A, ASGR1, CCR6,
GUSBP3, LILRA2, GZMK, FBXL18, TNFAIP8, CXCL10, RAB2B, TRAC, CLEC2D, TRBC1, CLEC7A, CCR4, IGLC1, AL645728.1, RP11-644F5.10, EVI2A, HVCN1, CD8B, CD2, CTC-398G3.1, IGHG3, SIRPG, DGKB, BBIP1, DOCK8,
DMWD, WHAMM, MKRN9P, AC073065.3, BCL3, MPIG6B, ZNF548, RP4-701O16.5, AC092066.6, SLAMF6, BIN2, YAF2, LINC02694, BNIP3P28, TRIM56, GBP1, CFAP251, IRF8, PTPN2, SIGLEC10, XCL2, CEACAM8, LINC03042, NCF1, PPP1R15A,
GRM6, PTGIR, SIT1, FCRL6, CD69, TCF7, IL21R, HINFP, RP11-425L10.1, USP8, IRF9, ZNF674, IGHVII-20-3, AL354828.2, IFNG, PLXDC1, TAF8, CD84, TNFRSF13C, AC092933.3, JUND, RAD54L2, TBXAS1, AC008759.1, SLC27A1,
TRBC2, LIX1L, HSH2D, IL18BP, RPS6KA5, CHST12, ZNF331, CASS4, CH17-60O17.11, IGHVII-44-2D, KDM6B, NR4A2, CTB-159G17.3, WDR97, RP11-43D4.2, HCLS1, IGLC7, SAMHD1, FSCN3, FOSB, RP11-40C6.2, REX1BD, BCL2A1, ZNF347, CNN2,
P2RX5-TAX1BP3, SEPTIN1, RP11-771F20.1, TRBV3-1, AP4S1, HCK, MOGAT3, RP3-499B10.3, RP11-58E21.1, BLACE, GLCCI1, FPR3, RP5-1174J21.1, AKNA, BEST1, ZNF835, RNF24, TMEM156, RP11-1348G14.1, IER5L, RP11-382D8.5, MTND6P25, METTL21A, TPSAB1, CCDC170
